skin benign neoplasm
Homo sapiens, Alliance of Genome Resources disease annotations

A benign proliferation in the skin.

Identifier: DOID:3165
Synonyms: benign neoplasm of skin; benign tumor of skin
Parent terms: is a integumentary system benign neoplasm; is a Skin Neoplasms
Child terms with annotated genes: eyelid benign neoplasm (1); epidermal appendage tumor (1); skin hemangioma (1); hair follicle neoplasm (2); sebaceous gland neoplasm (4); seborrheic keratosis (2); Benign Skin Neoplasms, Epithelial (32)
Evidence codes: IAGP association of genotype and phenotype

Associated genes (1):
- HRAS (HRas proto-oncogene, GTPase): implicated, IAGP PMID:22683711

Further genes annotated to more specific terms (42):
- ANXA1 (annexin A1)
- CCL20 (C-C motif chemokine ligand 20)
- CDKN1A (cyclin dependent kinase inhibitor 1A)
- CIB1 (calcium and integrin binding 1)
- CTLA4 (cytotoxic T-lymphocyte associated protein 4)
- CTNNB1 (catenin beta 1)
- CXCR4 (C-X-C motif chemokine receptor 4)
- FHIT (fragile histidine triad diadenosine triphosphatase)
- FOXP3 (forkhead box P3)
- IFNA6 (interferon alpha 6)
- IL10 (interleukin 10)
- IL12B (interleukin 12B)
- IL2 (interleukin 2)
- IL21 (interleukin 21)
- IL4 (interleukin 4)
- IL6 (interleukin 6)
- IL7 (interleukin 7)
- KLRK1 (killer cell lectin like receptor K1)
- MLH1 (mutL homolog 1)
- MSH2 (mutS homolog 2)
- MYD88 (MYD88 innate immune signal transduction adaptor)
- NAGA (alpha-N-acetylgalactosaminidase)
- NCR1 (natural cytotoxicity triggering receptor 1)
- PDCD1 (programmed cell death 1)
- PIK3CA (phosphatidylinositol-4,5-bisphosphate 3-kinase catalytic subunit alpha)
- PTPN11 (protein tyrosine phosphatase non-receptor type 11)
- PTPN6 (protein tyrosine phosphatase non-receptor type 6)
- RHOH (ras homolog family member H)
- SERPINF1 (serpin family F member 1)
- TGFB1 (transforming growth factor beta 1)
- TLR2 (toll like receptor 2)
- TLR3 (toll like receptor 3)
- TLR4 (toll like receptor 4)
- TLR7 (toll like receptor 7)
- TLR8 (toll like receptor 8)
- TLR9 (toll like receptor 9)
- TMC6 (transmembrane channel like 6)
- TMC8 (transmembrane channel like 8)
- TMEM207 (transmembrane protein 207)
- TNF (tumor necrosis factor)
- TNFRSF18 (TNF receptor superfamily member 18)
- WNT10A (Wnt family member 10A)
